microRNA set: JUN kinase binding (GO:0008432)
Species: Homo sapiens
Database: miEAA, GO Annotations indirect mature

microRNAs (168):
hsa-miR-4533 hsa-miR-300 hsa-miR-4755-5p hsa-miR-4430 hsa-miR-3196 hsa-miR-3127-3p hsa-miR-660-3p hsa-miR-194-3p hsa-miR-21-5p hsa-miR-454-5p hsa-miR-9-5p hsa-miR-219a-2-3p hsa-miR-3919 hsa-miR-3160-3p hsa-miR-423-5p hsa-miR-5580-5p hsa-miR-410-3p hsa-miR-378a-5p hsa-miR-892a hsa-miR-513a-3p hsa-miR-4493 hsa-miR-92a-2-5p hsa-miR-138-5p hsa-miR-4447 hsa-miR-6846-5p
hsa-miR-655-5p hsa-miR-323b-3p hsa-miR-593-3p hsa-miR-5088-3p hsa-miR-1229-3p hsa-miR-218-5p hsa-miR-6756-3p hsa-miR-6499-3p hsa-miR-190b-5p hsa-miR-130b-5p hsa-miR-3116 hsa-miR-133b hsa-miR-4318 hsa-miR-543 hsa-miR-204-5p hsa-miR-580-3p hsa-miR-484 hsa-miR-335-5p hsa-miR-6842-3p hsa-miR-1248 hsa-miR-581 hsa-miR-200a-3p hsa-miR-219b-3p hsa-miR-606 hsa-miR-4778-3p
hsa-miR-3124-3p hsa-miR-1295b-3p hsa-miR-3202 hsa-miR-2861 hsa-miR-3529-3p hsa-miR-874-5p hsa-miR-6720-3p hsa-miR-98-5p hsa-miR-1237-5p hsa-miR-3611 hsa-miR-7160-5p hsa-miR-187-3p hsa-miR-4289 hsa-miR-193b-3p hsa-miR-450a-5p hsa-miR-4697-5p hsa-miR-192-5p hsa-miR-5193 hsa-miR-3667-3p hsa-miR-26b-5p hsa-miR-5197-3p hsa-miR-215-5p hsa-miR-4467 hsa-miR-6818-3p hsa-miR-95-5p
hsa-let-7b-3p hsa-miR-7-5p hsa-miR-5787 hsa-let-7f-1-3p hsa-miR-3163 hsa-miR-6072 hsa-miR-6818-5p hsa-miR-4791 hsa-miR-8072 hsa-miR-6875-3p hsa-miR-6873-3p hsa-miR-3064-5p hsa-miR-3184-5p hsa-miR-670-3p hsa-miR-3201 hsa-miR-4680-3p hsa-miR-191-3p hsa-miR-296-3p hsa-miR-4753-3p hsa-miR-135a-5p hsa-miR-6825-5p hsa-miR-7162-3p hsa-miR-6770-5p hsa-miR-6504-5p hsa-miR-7110-3p
hsa-miR-642b-5p hsa-miR-6778-3p hsa-miR-15a-3p hsa-miR-3652 hsa-miR-4738-3p hsa-miR-1284 hsa-miR-5196-3p hsa-miR-5704 hsa-miR-92b-3p hsa-miR-8077 hsa-miR-1200 hsa-miR-320a-3p hsa-miR-6889-5p hsa-miR-7151-5p hsa-miR-8065 hsa-miR-412-3p hsa-miR-6734-3p hsa-let-7a-3p hsa-miR-27b-3p hsa-miR-190a-5p hsa-miR-1257 hsa-miR-6895-3p hsa-miR-193a-3p hsa-miR-4505 hsa-miR-6883-3p
hsa-miR-32-5p hsa-miR-4472 hsa-miR-10a-5p hsa-miR-6816-5p hsa-miR-4717-5p hsa-miR-377-5p hsa-miR-122-5p hsa-miR-4424 hsa-miR-578 hsa-miR-6777-5p hsa-miR-3180 hsa-miR-504-3p hsa-miR-143-5p hsa-miR-346 hsa-miR-98-3p hsa-miR-4728-3p hsa-miR-4666a-3p hsa-miR-375-3p hsa-miR-4488 hsa-miR-6817-3p hsa-miR-211-5p hsa-miR-141-5p hsa-miR-133a-3p hsa-miR-6848-5p hsa-miR-3180-3p
hsa-miR-3960 hsa-miR-6891-3p hsa-miR-92a-3p hsa-miR-381-3p hsa-miR-4446-5p hsa-miR-124-3p hsa-miR-3621 hsa-let-7c-5p hsa-miR-4693-5p hsa-miR-5698 hsa-miR-6086 hsa-miR-129-5p hsa-let-7e-5p hsa-miR-623 hsa-miR-4663 hsa-miR-379-5p hsa-miR-5008-5p hsa-miR-877-3p
